Pou2f2 (POU domain, class 2, transcription factor 2)
Mus musculus, TFLink, small- and large-scale evidence

Targets (19):
Atp11c, Btk, Cd36, Cd79a, Cd79b, Crisp3, Csf3, Cxcr5, Hmgb2, Ifng, Il2, Il4, Il5, Il5ra, Lpl, Nanos2, Nos2, Pdcd1lg2, Retn
